GO term: tRNA N1-guanine methylation
Species: Rattus norvegicus
Database: Gene Ontology annotations
Description: The process whereby a guanine in tRNA is methylated at position N1 of the guanine.
Identifier: GO:0002939
Parent terms: is a tRNA methylation
Aspect: biological process
Evidence codes: IBA biological aspect of ancestor; ISO sequence orthology

Genes annotated directly (3):
- Trmt10a (tRNA methyltransferase 10A): involved in, IBA; ISO
- Trmt10b (tRNA methyltransferase 10B): involved in, IBA
- Trmt5 (tRNA methyltransferase 5): involved in, IBA
